# Cebpa (CCAAT/enhancer binding protein alpha) (part 2 of 5)

Organism: Mus musculus
Source: TFLink, small- and large-scale evidence

Targets, continued:
Csrp3, Cst11, Cst12, Cst13, Cst3, Cst7, Cst8, Csta1, Csta2, Csta3, Cstad, Cstb, Cstdc2, Cstdc4, Cstdc5, Cstdc6, Cstf1, Cstf2, Cstf2t, Cstf3, Cstl1, Ct45a, Ct47, Ctbp1, Ctbp2,
Ctbs, Ctc1, Ctcf, Ctdnep1, Ctdp1, Ctdsp1, Ctdsp2, Ctdspl, Ctdspl2, Ctf2, Cth, Cthrc1, Ctif, Ctla2a, Ctla2b, Ctla4, Ctnna1, Ctnna3, Ctnnal1, Ctnnb1, Ctnnbip1, Ctnnbl1, Ctnnd1, Ctnnd2, Ctns,
Ctps1, Ctps2, Ctr9, Ctrb1, Ctrc, Ctsa, Ctsb, Ctsc, Ctsd, Ctse, Ctsf, Ctsg, Ctsh, Ctsk, Ctsl, Ctsll3, Ctsm, Ctso, Ctsq, Ctsr, Ctss, Ctsw, Ctsz, Cttn, Cttnbp2,
Cttnbp2nl, Ctu1, Ctu2, Ctxn1, Ctxn2, Ctxnd1, Ctxnd2, Cubn, Cuedc1, Cuedc2, Cul1, Cul2, Cul3, Cul4a, Cul4b, Cul5, Cul7, Cul9, Cuta, Cutal, Cutc, Cux1, Cux2, Cwc15, Cwc22,
Cwc25, Cwc27, Cwf19l1, Cwf19l2, Cwh43, Cx3cl1, Cx3cr1, Cxadr, Cxcl1, Cxcl10, Cxcl11, Cxcl12, Cxcl14, Cxcl15, Cxcl16, Cxcl2, Cxcl3, Cxcl5, Cxcl9, Cxcr1, Cxcr2, Cxcr3, Cxcr4, Cxcr5, Cxcr6,
Cxxc1, Cxxc4, Cxxc5, Cyb561, Cyb561a3, Cyb561d1, Cyb561d2, Cyb5a, Cyb5b, Cyb5d1, Cyb5d2, Cyb5r1, Cyb5r2, Cyb5r3, Cyb5r4, Cyb5rl, Cyba, Cybb, Cybc1, Cyc1, Cycs, Cyct, Cyfip1, Cyfip2, Cygb,
Cyhr1, Cylc2, Cyld, Cyp11a1, Cyp11b1, Cyp11b2, Cyp17a1, Cyp19a1, Cyp1a1, Cyp1a2, Cyp1b1, Cyp20a1, Cyp21a1, Cyp24a1, Cyp26a1, Cyp26b1, Cyp27a1, Cyp27b1, Cyp2a12, Cyp2a22, Cyp2a4, Cyp2a5, Cyp2ab1, Cyp2b10, Cyp2b13,
Cyp2b19, Cyp2b23, Cyp2b9, Cyp2c23, Cyp2c29, Cyp2c37, Cyp2c38, Cyp2c39, Cyp2c40, Cyp2c50, Cyp2c54, Cyp2c55, Cyp2c67, Cyp2c68, Cyp2c69, Cyp2c70, Cyp2d10, Cyp2d11, Cyp2d12, Cyp2d22, Cyp2d26, Cyp2d40, Cyp2d9, Cyp2e1, Cyp2f2,
Cyp2g1, Cyp2j11, Cyp2j12, Cyp2j13, Cyp2j5, Cyp2j6, Cyp2j7, Cyp2j8, Cyp2j9, Cyp2r1, Cyp2s1, Cyp2t4, Cyp2u1, Cyp2w1, Cyp39a1, Cyp3a11, Cyp3a13, Cyp3a25, Cyp3a44, Cyp3a57, Cyp3a59, Cyp46a1, Cyp4a10, Cyp4a12a, Cyp4a12b,
Cyp4a14, Cyp4a30b, Cyp4a31, Cyp4a32, Cyp4b1, Cyp4f13, Cyp4f14, Cyp4f15, Cyp4f16, Cyp4f17, Cyp4f18, Cyp4f39, Cyp4f40, Cyp4v3, Cyp4x1, Cyp51, Cyp7a1, Cyp7b1, Cyp8b1, Cypt1, Cypt4, Cyren, Cyria, Cyrib, Cys1,
Cysltr1, Cysltr2, Cysrt1, Cystm1, Cyth1, Cyth2, Cyth3, Cyth4, Cytip, Cytl1, Cyyr1, Czib, D030025P21Rik, D130043K22Rik, D16Ertd472e, D17H6S53E, D1Pas1, D2hgdh, D3Ertd751e, D430019H16Rik, D430041D05Rik, D5Ertd579e, D630011A20Rik, D630036H23Rik, D630039A03Rik,
D630045J12Rik, D6Ertd527e, D7Ertd443e, D830039M14Rik, D8Ertd738e, D930020B18Rik, D930048N14Rik, Daam1, Daam2, Dab1, Dab2, Dab2ip, Dach1, Dach2, Dact1, Dact2, Dact3, Dad1, Dag1, Dagla, Daglb, Dalrd3, Dao, Dap, Dap3,
Dapk1, Dapk2, Dapk3, Dapl1, Dapp1, Dars1, Dars2, Daw1, Daxx, Dazap1, Dazap2, Dazl, Dbf4, Dbi, Dbil5, Dbn1, Dbndd1, Dbndd2, Dbnl, Dbp, Dbpht2, Dbr1, Dbt, Dbx1, Dbx2,
Dcaf1, Dcaf10, Dcaf11, Dcaf12, Dcaf12l1, Dcaf13, Dcaf15, Dcaf17, Dcaf4, Dcaf5, Dcaf6, Dcaf7, Dcaf8, Dcakd, Dcbld1, Dcbld2, Dcc, Dcdc2a, Dcdc2b, Dcdc2c, Dchs1, Dck, Dclk1, Dclk2, Dclk3,
Dclre1a, Dclre1b, Dclre1c, Dcn, Dcp1a, Dcp1b, Dcp2, Dcph1, Dcpp2, Dcps, Dcst1, Dcstamp, Dct, Dctd, Dctn1, Dctn2, Dctn3, Dctn4, Dctn5, Dctn6, Dctpp1, Dcun1d1, Dcun1d2, Dcun1d3, Dcun1d4,
Dcun1d5, Dcx, Dcxr, Dda1, Ddah1, Ddah2, Ddb1, Ddb2, Ddc, Ddhd1, Ddhd2, Ddi2, Ddias, Ddit3, Ddit4, Ddit4l, Ddn, Ddo, Ddost, Ddr1, Ddr2, Ddrgk1, Ddt, Ddx1, Ddx10,
Ddx11, Ddx17, Ddx18, Ddx19a, Ddx19b, Ddx20, Ddx21, Ddx23, Ddx24, Ddx25, Ddx27, Ddx28, Ddx31, Ddx39a, Ddx39b, Ddx3x, Ddx3y, Ddx41, Ddx42, Ddx46, Ddx47, Ddx49, Ddx50, Ddx51, Ddx52,
Ddx54, Ddx55, Ddx56, Ddx59, Ddx6, Ddx60, Deaf1, Decr1, Decr2, Dedd, Dedd2, Def6, Def8, Defb1, Defb10, Defb15, Defb2, Defb20, Defb21, Defb22, Defb25, Defb26, Defb29, Defb30, Defb33,
Defb34, Defb36, Defb37, Defb4, Defb42, Defb43, Defb45, Defb46, Defb47, Defb48, Defb5, Defb50, Defb52, Defb6, Degs1, Degs1l, Dek, Dele1, Dennd10, Dennd11, Dennd1a, Dennd1b, Dennd1c, Dennd2a, Dennd2b,
Dennd2c, Dennd2d, Dennd3, Dennd4a, Dennd4b, Dennd4c, Dennd5a, Dennd5b, Dennd6a, Dennd6b, Denr, Depdc1a, Depdc1b, Depdc5, Depdc7, Depp1, Deptor, Dera, Derl1, Derl2, Derl3, Derpc, Des, Desi1, Desi2,
Det1, Deup1, Dexi, Dffa, Dffb, Dgat1, Dgat2, Dgcr2, Dgcr6, Dgcr8, Dgka, Dgkb, Dgkd, Dgke, Dgkg, Dgkh, Dgki, Dgkk, Dgkq, Dgkz, Dglucy, Dguok, Dhcr24, Dhcr7, Dhdds,
Dhdh, Dhfr, Dhodh, Dhps, Dhrs1, Dhrs11, Dhrs13, Dhrs2, Dhrs3, Dhrs4, Dhrs7, Dhrs7b, Dhrs9, Dhtkd1, Dhx15, Dhx16, Dhx29, Dhx30, Dhx32, Dhx33, Dhx34, Dhx35, Dhx36, Dhx37, Dhx38,
Dhx40, Dhx57, Dhx58, Dhx8, Dhx9, Diablo, Diaph1, Diaph2, Diaph3, Dicer1, Dido1, Dimt1, Dio1, Dio2, Dio3, Dip2a, Dip2b, Dip2c, Dipk1a, Dipk1b, Dipk1c, Dipk2a, Diras2, Dis3, Dis3l,
Dis3l2, Disc1, Disp1, Disp2, Disp3, Dixdc1, Dkc1, Dkk3, Dkk4, Dkkl1, Dlat, Dlc1, Dld, Dlec1, Dleu7, Dlg1, Dlg2, Dlg3, Dlg4, Dlg5, Dlgap1, Dlgap2, Dlgap3, Dlgap4, Dlgap5,
Dlk1, Dlk2, Dll1, Dll3, Dlst, Dlx1, Dlx2, Dlx3, Dlx4, Dlx5, Dlx6, Dmac1, Dmac2, Dmac2l, Dmap1, Dmbx1, Dmc1, Dmd, Dmgdh, Dmkn, Dmp1, Dmpk, Dmrt1, Dmrt2, Dmrt3,
Dmrta1, Dmrta2, Dmrtb1, Dmrtc1a, Dmrtc1b, Dmrtc2, Dmtf1, Dmtn, Dmwd, Dmxl1, Dmxl2, Dna2, Dnaaf1, Dnaaf10, Dnaaf11, Dnaaf19, Dnaaf2, Dnaaf3, Dnaaf4, Dnaaf5, Dnaaf8, Dnah1, Dnah10, Dnah11, Dnah14,
Dnah17, Dnah2, Dnah3, Dnah6, Dnah7a, Dnah7c, Dnah9, Dnai1, Dnai2, Dnai3, Dnai4, Dnai7, Dnaja1, Dnaja2, Dnaja3, Dnaja4, Dnajb1, Dnajb11, Dnajb12, Dnajb13, Dnajb14, Dnajb2, Dnajb3, Dnajb4, Dnajb5,
Dnajb6, Dnajb7, Dnajb9, Dnajc1, Dnajc10, Dnajc11, Dnajc12, Dnajc13, Dnajc14, Dnajc15, Dnajc16, Dnajc17, Dnajc18, Dnajc19, Dnajc2, Dnajc21, Dnajc22, Dnajc24, Dnajc25, Dnajc27, Dnajc28, Dnajc3, Dnajc30, Dnajc4, Dnajc5,
Dnajc5b, Dnajc5g, Dnajc6, Dnajc7, Dnajc8, Dnajc9, Dnal1, Dnal4, Dnali1, Dnase1, Dnase1l1, Dnase1l2, Dnase1l3, Dnase2a, Dnase2b, Dner, Dnhd1, Dnlz, Dnm1, Dnm1l, Dnm2, Dnm3, Dnmbp, Dnmt1, Dnmt3a,
Dnmt3b, Dnmt3l, Dnpep, Dnph1, Dntt, Dnttip1, Dnttip2, Doc2b, Doc2g, Dock1, Dock10, Dock11, Dock2, Dock3, Dock4, Dock5, Dock6, Dock7, Dock8, Dock9, Dohh, Dok1, Dok2, Dok3, Dok4,
Dok6, Dok7, Dolk, Dolpp1, Donson, Dop1a, Dop1b, Dot1l, Dpagt1, Dpcd, Dpep1, Dpep2, Dpep3, Dpf1, Dpf2, Dpf3, Dph1, Dph2, Dph3, Dph5, Dph6, Dph7, Dpm1, Dpm2, Dpm3,
Dpp10, Dpp3, Dpp4, Dpp6, Dpp7, Dpp8, Dpp9, Dppa3, Dppa5a, Dpt, Dpy19l1, Dpy19l2, Dpy19l3, Dpy19l4, Dpy30, Dpyd, Dpys, Dpysl2, Dpysl3, Dpysl4, Dpysl5, Dqx1, Dr1, Dram1, Dram2,
Drap1, Draxin, Drc1, Drc10, Drc11, Drc11l, Drc12, Drc2, Drc3, Drc4, Drc5, Drc7, Drc8, Drd1, Drd4, Drd5, Drg1, Drg2, Drgx, Drosha, Drp2, Dsc1, Dsc2, Dscam, Dscaml1,
Dscc1, Dse, Dsel, Dsg1a, Dsg1b, Dsg1c, Dsg2, Dsg4, Dsn1, Dsp, Dst, Dstn, Dstyk, Dtd1, Dtd2, Dtl, Dtna, Dtnb, Dtnbp1, Dtwd1, Dtwd2, Dtx1, Dtx2, Dtx3, Dtx3l,
Dtx4, Dtymk, Duox1, Duox2, Duoxa1, Duoxa2, Dus1l, Dus2, Dus3l, Dus4l, Dusp1, Dusp10, Dusp11, Dusp12, Dusp13, Dusp14, Dusp15, Dusp16, Dusp18, Dusp19, Dusp2, Dusp21, Dusp22, Dusp23, Dusp28,
Dusp29, Dusp3, Dusp4, Dusp5, Dusp6, Dusp7, Dusp8, Dusp9, Dut, Dux, Duxf3, Duxf4, Dvl1, Dvl2, Dvl3, Dxo, Dydc1, Dydc2, Dym, Dync1h1, Dync1i2, Dync1li1, Dync1li2, Dync2h1, Dync2i1,
Dync2li1, Dynll1, Dynll2, Dynlrb1, Dynlrb2, Dynlt1, Dynlt2b, Dynlt3, Dynlt4, Dynlt5, Dyrk1a, Dyrk1b, Dyrk2, Dyrk3, Dyrk4, Dysf, Dytn, Dzank1, Dzip1, Dzip1l, Dzip3, E030018B13Rik, E030025P04Rik, E030030I06Rik, E130114P18Rik,
E130116L18Rik, E130208F15Rik, E2f1, E2f2, E2f3, E2f4, E2f5, E2f6, E2f7, E2f8, E330034G19Rik, E4f1, Eaf1, Eaf2, Eapp, Ear10, Ear14, Ear2, Ear6, Ears2, Ebag9, Ebf1, Ebf2, Ebf3, Ebf4,
Ebi3, Ebna1bp2, Ebp, Ebpl, Ecd, Ece1, Ece2, Ecel1, Ech1, Echdc1, Echdc2, Echdc3, Echs1, Eci1, Eci2, Eci3, Ecm1, Ecpas, Ecrg4, Ecscr, Ecsit, Ect2, Ect2l, Eda, Eda2r,
Edar, Edaradd, Edc3, Edc4, Eddm13, Eddm3b, Edem1, Edem2, Edem3, Edf1, Edil3, Edn1, Edn3, Ednra, Ednrb, Edrf1, Eea1, Eed, Eef1a1, Eef1akmt1, Eef1akmt2, Eef1akmt3, Eef1akmt4, Eef1b2, Eef1d,
Eef1e1, Eef1g, Eef2, Eef2k, Eef2kmt, Eefsec, Eeig1, Eeig2, Eepd1, Efcab11, Efcab12, Efcab14, Efcab15, Efcab3, Efcab5, Efcab6, Efcab7, Efcab8, Efcab9, Efcc1, Efemp1, Efemp2, Efhb, Efhc1, Efhd1,
Efhd2, Efl1, Efna1, Efna2, Efna3, Efna4, Efna5, Efnb1, Efnb2, Efnb3, Efr3a, Efs, Eftud2, Egf, Egfem1, Egfl7, Egfl8, Egflam, Egfr, Egln1, Egln2, Egln3, Egr1, Egr2, Egr3,
Egr4, Ehbp1, Ehbp1l1, Ehd1, Ehd2, Ehd3, Ehd4, Ehf, Ehhadh, Ehmt1, Ehmt2, Ei24, Eid1, Eid2, Eid2b, Eif1, Eif1a, Eif1ad, Eif1ax, Eif1b, Eif2a, Eif2ak1, Eif2ak2, Eif2ak3, Eif2ak4,
Eif2b1, Eif2b2, Eif2b3, Eif2b4, Eif2b5, Eif2d, Eif2s1, Eif2s2, Eif2s3x, Eif2s3y, Eif3a, Eif3b, Eif3c, Eif3d, Eif3e, Eif3f, Eif3g, Eif3h, Eif3i, Eif3j1, Eif3j2, Eif3k, Eif3l, Eif3m, Eif4a1,
Eif4a2, Eif4a3, Eif4b, Eif4e, Eif4e2, Eif4e3, Eif4ebp1, Eif4ebp2, Eif4ebp3, Eif4enif1, Eif4g1, Eif4g2, Eif4g3, Eif4h, Eif5, Eif5a, Eif5a2, Eif5b, Eif6, Eipr1, Elac1, Elac2, Elane, Elapor1, Elapor2,
Elavl1, Elavl2, Elavl4, Elf1, Elf2, Elf3, Elf4, Elf5, Elfn1, Elk1, Elk3, Elk4, Ell, Ell2, Ell3, Elmo1, Elmo2, Elmo3, Elmod1, Elmod2, Elmod3, Eln, Eloa, Elob, Elobl,
Eloc, Elof1, Elovl1, Elovl2, Elovl3, Elovl4, Elovl5, Elovl6, Elovl7, Elp1, Elp2, Elp3, Elp4, Elp5, Elp6, Emb, Emc1, Emc10, Emc2, Emc3, Emc4, Emc6, Emc7, Emc8, Emc9,
Emcn, Emd, Eme1, Eme2, Emg1, Emid1, Emilin1, Emilin2, Eml1, Eml2, Eml3, Eml4, Eml5, Eml6, Emp1, Emp2, Emp3, Emsy, Emx1, Emx2, En1, En2, Enah, Enc1, Endod1,
Endog, Endou, Endov, Eng, Engase, Enho, Enkd1, Enkur, Eno1, Eno2, Eno3, Eno4, Enoph1, Enox1, Enox2, Enpep, Enpp1, Enpp2, Enpp3, Enpp4, Enpp5, Enpp6, Ensa, Enthd1, Entpd1,
Entpd2, Entpd5, Entpd6, Entpd7, Entpd8, Entr1, Entrep1, Entrep2, Entrep3, Eny2, Eogt, Eomes, Ep300, Ep400, Epas1, Epb41, Epb41l1, Epb41l2, Epb41l3, Epb41l4a, Epb41l4b, Epb41l5, Epb42, Epc1, Epc2,
Epcam, Epdr1, Epg5, Epha1, Epha10, Epha2, Epha3, Epha4, Epha5, Epha6, Epha7, Epha8, Ephb1, Ephb2, Ephb3, Ephb4, Ephb6, Ephx1, Ephx2, Ephx3, Ephx4, Epm2a, Epm2aip1, Epn1, Epn2,
Epn3, Epo, Epop, Epor, Eppin, Eprs1, Eps15, Eps15l1, Eps8, Eps8l1, Eps8l2, Eps8l3, Epsti1, Epx, Epyc, Eqtn, Eral1, Erap1, Eras, Erbb2, Erbb3, Erbb4, Erbin, Erc1, Erc2,
Ercc1, Ercc2, Ercc3, Ercc4, Ercc5, Ercc6, Ercc6l, Ercc6l2, Ercc8, Ereg, Erfe, Erg, Erg28, Ergic1, Ergic2, Ergic3, Erh, Eri1, Eri2, Eri3, Erich1, Erich2, Erich3, Erich5, Erich6,
Erich6b, Erlec1, Erlin1, Erlin2, Erln, Ermap, Ermard, Ermardl1, Ermardl2, Ermn, Ermp1, Ern1, Ero1a, Ero1b, Erp27, Erp29, Erp44, Errfi1, Erv3, Esam, Esco1, Esco2, Esd, Esf1, Esm1,
Esp1, Esp38, Esp6, Esp8, Espl1, Espn, Espnl, Esr1, Esr2, Esrp1, Esrp2, Esrra, Esrrb, Esrrg, Ess2, Esyt1, Esyt2, Esyt3, Etaa1, Etd, Etf1, Etfa, Etfb, Etfbkmt, Etfdh,
Etfrf1, Ethe1, Etl4, Etnk1, Etnk2, Etnppl, Ets1, Ets2, Etv1, Etv2, Etv3, Etv4, Etv5, Etv6, Eva1a, Eva1b, Eva1c, Evc, Evc2, Evi2a, Evi2b, Evi5, Evi5l, Evl, Evpl,
Evx1, Evx2, Ewsr1, Exd1, Exd2, Exo1, Exo5, Exoc1, Exoc1l, Exoc2, Exoc3, Exoc3l, Exoc3l2, Exoc3l4, Exoc4, Exoc5, Exoc6, Exoc6b, Exoc7, Exoc8, Exog, Exosc1, Exosc10, Exosc2, Exosc3,
Exosc4, Exosc5, Exosc7, Exosc8, Exosc9, Exph5, Ext1, Ext2, Extl1, Extl2, Extl3, Eya1, Eya2, Eya3, Eya4, Ezh1, Ezh2, Ezr, F10, F11, F11r, F12, F13a1, F13b, F2,
F2r, F2rl1, F2rl2, F2rl3, F3, F5, F7, F8, F830045P16Rik, F8a, F9, F930015N05Rik, Fa2h, Faah, Faap100, Faap20, Faap24, Fabp1, Fabp12, Fabp2, Fabp3, Fabp4, Fabp5, Fabp6, Fabp7,
Fabp9, Fadd, Fads1, Fads2, Fads3, Fads6, Faf1, Faf2, Fah, Fahd1, Fahd2a, Faim, Faim2, Faiml, Fam107a, Fam107b, Fam110a, Fam110b, Fam110c, Fam110d, Fam111a, Fam114a1, Fam114a2, Fam117a, Fam117b,
Fam120a, Fam120b, Fam120c, Fam124a, Fam124b, Fam131a, Fam131b, Fam131c, Fam133b, Fam135a, Fam135b, Fam13a, Fam13b, Fam13c, Fam149b, Fam151a, Fam151b, Fam161a, Fam161b, Fam162a, Fam162b, Fam167a, Fam167b, Fam168a, Fam168b,
Fam169a, Fam169b, Fam170a, Fam170b, Fam171a1, Fam171a2, Fam171b, Fam174a, Fam174b, Fam174c, Fam178b, Fam180a, Fam184a, Fam184b, Fam185a, Fam186a, Fam187b, Fam193a, Fam193b, Fam199x, Fam204a, Fam209, Fam20a, Fam20b, Fam20c,
Fam216a, Fam216b, Fam217a, Fam217b, Fam219a, Fam219b, Fam220a, Fam221a, Fam221b, Fam222a, Fam222b, Fam227a, Fam227b, Fam228b, Fam229a, Fam229b, Fam234a, Fam234b, Fam237b, Fam240a, Fam241a, Fam241b, Fam24a, Fam25a, Fam32a,
Fam3a, Fam3b, Fam3c, Fam3d, Fam43a, Fam47e, Fam50a, Fam50b, Fam53a, Fam53b, Fam53c, Fam72a, Fam76a, Fam76b, Fam78a, Fam78b, Fam81a, Fam89a, Fam89b, Fam8a1, Fam90a1b, Fam91a1, Fam98a, Fam98b, Fam98c,
Fan1, Fanca, Fancb, Fancc, Fancd2, Fance, Fancf, Fancg, Fanci, Fancl, Fancm, Fank1, Fap, Far1, Farp1, Farp2, Fars2, Farsa, Farsb, Fas, Fasn, Fastk, Fastkd1, Fastkd2, Fastkd3,
Fastkd5, Fat1, Fat2, Fat4, Fate1, Fau, Faxc, Faxdc2, Fbf1, Fbh1, Fbl, Fblim1, Fbll1, Fbln1, Fbln2, Fbln5, Fbln7, Fbn1, Fbn2, Fbp1, Fbp2, Fbrs, Fbrsl1, Fbxl12, Fbxl13,
Fbxl14, Fbxl15, Fbxl16, Fbxl17, Fbxl18, Fbxl19, Fbxl2, Fbxl20, Fbxl21, Fbxl3, Fbxl4, Fbxl5, Fbxl6, Fbxl7, Fbxl8, Fbxl9, Fbxo10, Fbxo11, Fbxo15, Fbxo16, Fbxo17, Fbxo2, Fbxo21, Fbxo22, Fbxo24,
Fbxo25, Fbxo27, Fbxo28, Fbxo3, Fbxo30, Fbxo31, Fbxo32, Fbxo33, Fbxo34, Fbxo36, Fbxo38, Fbxo39, Fbxo4, Fbxo40, Fbxo41, Fbxo42, Fbxo43, Fbxo44, Fbxo45, Fbxo46, Fbxo47, Fbxo48, Fbxo5, Fbxo6, Fbxo7,
Fbxo8, Fbxo9, Fbxw10, Fbxw11, Fbxw13, Fbxw16, Fbxw17, Fbxw2, Fbxw20, Fbxw21, Fbxw27, Fbxw28, Fbxw4, Fbxw5, Fbxw7, Fbxw8, Fbxw9, Fcamr, Fcer1a, Fcer1g, Fcf1, Fcgbp, Fcgbpl1, Fcgr1, Fcgr2b,
Fcgr3, Fcgr4, Fcgrt, Fcho1, Fcho2, Fchsd1, Fchsd2, Fcmr, Fcna, Fcnb, Fcor, Fcrl1, Fcrl2, Fcrl5, Fcrl6, Fcrla, Fcrlb, Fcsk, Fdft1, Fdps, Fdx1, Fdx2, Fdxacb1, Fdxr, Fech,
Fem1a, Fem1al, Fem1b, Fem1c, Fen1, Fer, Fer1l4, Fer1l5, Ferd3l, Fermt1, Fermt2, Fermt3, Ferry3, Fes, Fetub, Fev, Fez1, Fez2, Fezf1, Fezf2, Ffar1, Ffar2, Ffar3, Ffar4, Fga,
Fgb, Fgd1, Fgd2, Fgd3, Fgd4, Fgd5, Fgd6, Fgf1, Fgf10, Fgf11, Fgf12, Fgf13, Fgf14, Fgf15, Fgf18, Fgf2, Fgf20, Fgf21, Fgf22, Fgf23, Fgf3, Fgf4, Fgf5, Fgf6, Fgf7,
Fgf8, Fgf9, Fgfbp1, Fgfbp3, Fgfr1, Fgfr1op2, Fgfr2, Fgfr3, Fgfr4, Fgfrl1, Fgg, Fggy, Fgl1, Fgl2, Fgr, Fh1, Fhad1, Fhdc1, Fhip1b, Fhip2a, Fhip2b, Fhit, Fhl1, Fhl2, Fhl3,
Fhl4, Fhl5, Fhod1, Fhod3, Fibcd1, Fibin, Fibp, Ficd, Fig4, Figla, Fign, Fignl1, Fignl2, Filip1, Filip1l, Fimp1, Fip1l1, Fis1, Fitm2, Fiz1, Fjx1, Fkbp10, Fkbp11, Fkbp14, Fkbp15,
Fkbp1a, Fkbp1b, Fkbp2, Fkbp3, Fkbp4, Fkbp5, Fkbp6, Fkbp7, Fkbp8, Fkbp9, Fkbpl, Fkrp, Fktn, Flacc1, Flad1, Flcn, Fli1, Flii, Flna, Flnb, Flot1, Flot2, Flrt2, Flrt3, Flt1,
Flt3, Flt3l, Flt4, Flvcr1, Flvcr2, Flywch1, Flywch2, Fmc1, Fmn1, Fmn2, Fmnl1, Fmnl2, Fmnl3, Fmo1, Fmo2, Fmo3, Fmo4, Fmo5, Fmo6, Fmr1, Fn1, Fn3k, Fn3krp, Fnbp1, Fnbp1l,
Fnbp4, Fnd3c2, Fndc1, Fndc10, Fndc11, Fndc3a, Fndc3b, Fndc4, Fndc5, Fndc7, Fndc8, Fnip1, Fnip2, Fnta, Fntb, Focad, Folr1, Folr2, Fos, Fosb, Fosl1, Fosl2, Foxa1, Foxa2, Foxa3,
Foxb1, Foxb2, Foxc1, Foxc2, Foxd1, Foxd2, Foxd4, Foxe3, Foxf1, Foxf2, Foxg1, Foxh1, Foxi1, Foxi2, Foxi3, Foxj1, Foxj2, Foxj3, Foxk1, Foxk2, Foxl1, Foxl2, Foxl3, Foxm1, Foxn1,
Foxn2, Foxn3, Foxn4, Foxo1, Foxo3, Foxo4, Foxo6, Foxp1, Foxp2, Foxp4, Foxq1, Foxr1, Foxred1, Foxred2, Foxs1, Fpgs, Fpgt, Fpr-rs3, Fpr1, Fra10ac1, Fras1, Frat1, Frat2, Frem1, Frem2,
Frem3, Frg1, Frg2f1, Frk, Frmd3, Frmd4a, Frmd4b, Frmd5, Frmd6, Frmd7, Frmd8, Frmpd1, Frmpd4, Frrs1, Frrs1l, Frs2, Frs3, Fry, Fryl, Frzb, Fscn1, Fscn2, Fscn3, Fsd1, Fsd1l,
Fsip2l, Fst, Fstl1, Fstl3, Fstl4, Fstl5, Ftcd, Ftdc1, Fth1, Ftl1, Fto, Ftsj1, Ftsj3, Fubp1, Fubp3, Fuca1, Fuca2, Fundc1, Fundc2, Fundc2b, Fuom, Furin, Fus, Fut1, Fut10,
Fut2b, Fut4, Fut7, Fut8, Fut9, Fuz, Fv1, Fxn, Fxr1, Fxr2, Fxyd1, Fxyd2, Fxyd3, Fxyd4, Fxyd5, Fxyd7, Fyb1, Fyco1, Fyn, Fyttd1, Fzd1, Fzd2, Fzd3, Fzd4, Fzd5,
Fzd6, Fzd7, Fzd8, Fzd9, Fzr1, G0s2, G2e3, G3bp1, G3bp2, G430049J08Rik, G430095P16Rik, G530012D18Rik, G6pc1, G6pc2, G6pc3, G6pdx, Gaa, Gab1, Gab2, Gab3, Gabarap, Gabarapl1, Gabarapl2, Gabbr1, Gabpa,
Gabpb1, Gabpb2, Gabra1, Gabra2, Gabra4, Gabra5, Gabrb1, Gabrb2, Gabrb3, Gabrd, Gabre, Gabrg1, Gabrg2, Gabrp, Gabrq, Gabrr2, Gad1, Gad2, Gadd45a, Gadd45b, Gadd45g, Gadd45gip1, Gadl1, Gak, Gal,
Gal3st1, Gal3st4, Galc, Gale, Galk1, Galk2, Galm, Galns, Galnt1, Galnt10, Galnt11, Galnt13, Galnt14, Galnt15, Galnt17, Galnt18, Galnt2, Galnt3, Galnt4, Galnt5, Galnt6, Galnt7, Galnt9, Galntl5, Galp,
Galr1, Galr2, Galr3, Galt, Gamt, Gan, Ganab, Ganc, Gap43, Gapdh, Gapdhrt, Gapdhs, Gapt, Gapvd1, Gar1, Garem1, Garem2, Garin1a, Garin1b, Garin2, Garin3, Garin5a, Garin5b, Garnl3, Garre1,
Gars1, Gart, Gas1, Gas2, Gas2l1, Gas2l2, Gas2l3, Gas6, Gas7, Gask1a, Gask1b, Gast, Gata2, Gata3, Gata3os, Gata4, Gata5, Gata6, Gatad1, Gatad2a, Gatad2b, Gatb, Gatc, Gatd1, Gatd3a,
Gatm, Gba1, Gba2, Gbe1, Gbf1, Gbgt1, Gbp10, Gbp11, Gbp2, Gbp4, Gbp5, Gbp6, Gbp7, Gbp8, Gbp9, Gbx2, Gc, Gca, Gcat, Gcc1, Gcc2, Gcdh, Gcfc2, Gcg, Gcgr,
Gch1, Gchfr, Gck, Gckr, Gclc, Gclm, Gcm1, Gcm2, Gcn1, Gcnt1, Gcnt2, Gcnt4, Gcnt7, Gcsam, Gcsh, Gda, Gdap1, Gdap2, Gde1, Gdf1, Gdf11, Gdf15, Gdf2, Gdf5, Gdf6,
Gdf7, Gdf9, Gdi1, Gdi2, Gdnf, Gdpd1, Gdpd2, Gdpd3, Gdpd4, Gdpd5, Gdpgp1, Gem, Gemin2, Gemin4, Gemin5, Gemin6, Gemin7, Gemin8, Gen1, Get1, Get3, Get4, Gfap, Gfer, Gfi1b,
Gfm1, Gfm2, Gfod1, Gfod2, Gfpt1, Gfpt2, Gfra1, Gfra2, Gfra3, Gfra4, Gfus, Gga1, Gga2, Gga3, Ggact, Ggct, Ggcx, Ggh, Ggn, Ggnbp1, Ggnbp2, Ggps1, Ggt1, Ggt5, Ggt6,
Ggt7, Ggta1, Gh, Ghdc, Ghitm, Ghr, Ghrh, Ghsr, Gid4, Gid8, Gigyf1, Gigyf2, Gimap3, Gimap4, Gimap5, Gimap6, Gimap7, Gimap8, Gimap9, Gimd1, Gin1, Ginm1, Gins1, Gins2, Gins3,
Gins4, Gip, Gipc1, Gipc2, Gipc3, Gipr, Git1, Git2, Gja1, Gja4, Gja5, Gja8, Gjb1, Gjb2, Gjb3, Gjb4, Gjb5, Gjb6, Gjc1, Gjc2, Gjc3, Gjd2, Gjd4, Gje1, Gk,
Gk2, Gk5, Gkap1, Gkn1, Gkn2, Gkn3, Gla, Glb1, Glb1l, Glb1l2, Glb1l3, Glcci1, Glce, Gldc, Gldn, Gle1, Glg1, Gli1, Gli2, Gli3, Glipr1, Glipr1l1, Glipr2, Glis1, Glis2,
Glis3, Glmn, Glmp, Glo1, Glod4, Glp1r, Glp2r, Glra1, Glra4, Glrb, Glrp1, Glrx, Glrx2, Glrx3, Glrx5, Gls, Gls2, Glt28d2, Glt6d1, Glt6d2, Glt8d1, Glt8d2, Gltp, Gltpd2, Glud1,
Glul, Glyat, Glyctk, Glyr1, Gm10032, Gm10113, Gm10118, Gm10160, Gm10190, Gm10198, Gm10203, Gm10217, Gm10271, Gm10277, Gm10295, Gm10300, Gm10306, Gm10308, Gm10309, Gm10337, Gm10382, Gm10384, Gm10392, Gm10401, Gm10428,
Gm1043, Gm10447, Gm10491, Gm10521, Gm10542, Gm10549, Gm10563, Gm10577, Gm10604, Gm10642, Gm10643, Gm10644, Gm10645, Gm10654, Gm10684, Gm10699, Gm10715, Gm10717, Gm10718, Gm10719, Gm10720, Gm10722, Gm10735, Gm10750, Gm10754,
Gm10762, Gm10775, Gm10778, Gm10782, Gm10797, Gm10800, Gm10801, Gm10840, Gm10842, Gm10845, Gm10941, Gm10945, Gm10959, Gm10961, Gm10964, Gm10974, Gm11032, Gm11037, Gm11042, Gm11060, Gm11077, Gm11099, Gm1110, Gm11146, Gm11149,
Gm11168, Gm11175, Gm11214, Gm1123, Gm11232, Gm11437, Gm11444, Gm11541, Gm11627, Gm11939, Gm11983, Gm11992, Gm12185, Gm12258, Gm12353, Gm12689, Gm12728, Gm128, Gm12886, Gm13090, Gm13199, Gm13271, Gm13274, Gm13278, Gm1330,
Gm13539, Gm13547, Gm136, Gm14137, Gm14180, Gm14190, Gm14214, Gm14322, Gm14325, Gm14326, Gm14393, Gm14399, Gm14401, Gm14403, Gm14412, Gm14418, Gm14443, Gm14496, Gm14548, Gm14569, Gm15217, Gm15446, Gm15517, Gm15557, Gm15737,
Gm16181, Gm16223, Gm16253, Gm16485, Gm16968, Gm17019, Gm17067, Gm17087, Gm17174, Gm17175, Gm17190, Gm17268, Gm17304, Gm17324, Gm17349, Gm17364, Gm17374, Gm17387, Gm17402, Gm17416, Gm17428, Gm17455, Gm17535, Gm17545, Gm17571,
Gm17606, Gm17622, Gm17655, Gm17662, Gm17728, Gm19426, Gm19684, Gm20379, Gm20390, Gm20403, Gm20422, Gm20431, Gm20441, Gm20449, Gm20458, Gm20479, Gm20481, Gm20489, Gm20503, Gm20517, Gm20518, Gm20521, Gm20532, Gm20537, Gm20538,
Gm20547, Gm20604, Gm20661, Gm20662, Gm20671, Gm20683, Gm20695, Gm20696, Gm20708, Gm20715, Gm20830, Gm20834, Gm20873, Gm21411, Gm21738, Gm2174, Gm21798, Gm21836, Gm21886, Gm21954, Gm21969, Gm21972, Gm21974, Gm21976, Gm21981,
Gm21983, Gm21985, Gm21992, Gm26566, Gm26596, Gm266, Gm26602, Gm26620, Gm26741, Gm26920, Gm26938, Gm26965, Gm27021, Gm27029, Gm28036, Gm28038, Gm28041, Gm28042, Gm28043, Gm28044, Gm28047, Gm28051, Gm28053, Gm28230, Gm28308,
Gm28374, Gm28539, Gm28557, Gm28778, Gm2897, Gm29094, Gm29394, Gm29427, Gm29609, Gm29666, Gm2a, Gm3086, Gm3336, Gm3604, Gm3625, Gm3696, Gm37240, Gm37388, Gm37389, Gm3739, Gm3752, Gm37988, Gm38303, Gm42543, Gm42669,
Gm42674, Gm42688, Gm42715, Gm42791, Gm42878, Gm42906, Gm42957, Gm43191, Gm43302, Gm43517, Gm43518, Gm43552, Gm43720, Gm43738, Gm44501, Gm44503, Gm4491, Gm4707, Gm4787, Gm4841, Gm4847, Gm4861, Gm4894, Gm49342, Gm49486,
Gm4952, Gm49948, Gm5082, Gm5089, Gm5105, Gm5111, Gm5113, Gm5134, Gm5141, Gm5142, Gm5148, Gm5150, Gm525, Gm5269, Gm527, Gm5431, Gm5444, Gm5447, Gm5460, Gm5464, Gm5468, Gm5475, Gm5478, Gm5617, Gm5622,
Gm5627, Gm57858, Gm5800, Gm5901, Gm5941, Gm6020, Gm6034, Gm6525, Gm6569, Gm6658, Gm6871, Gm6899, Gm7008, Gm7233, Gm7276, Gm7324, Gm7489, Gm7694, Gm7954, Gm8113, Gm8127, Gm815, Gm826, Gm8369, Gm8439,
Gm867, Gm9376, Gm94, Gm973, Gm9747, Gm9758, Gm9776, Gm9821, Gm9837, Gm9881, Gm9903, Gm9925, Gm9936, Gm9944, Gm9949, Gm9955, Gm9958, Gm9961, Gm9978, Gmcl1, Gmds, Gmeb1, Gmeb2, Gmfb, Gmfg,
Gmip, Gmnc, Gmnn, Gmppa, Gmppb, Gmpr, Gmpr2, Gmps, Gna11, Gna12, Gna13, Gna14, Gna15, Gnai1, Gnai2, Gnai3, Gnal, Gnao1, Gnaq, Gnas, Gnat1, Gnat2, Gnaz, Gnb1, Gnb1l,
Gnb2, Gnb3, Gnb4, Gnb5, Gne, Gng10, Gng11, Gng12, Gng13, Gng14, Gng2, Gng3, Gng4, Gng5, Gng7, Gng8, Gngt1, Gngt2, Gnl1, Gnl2, Gnl3, Gnl3l, Gnmt, Gnpat, Gnpda1,
Gnpda2, Gnpnat1, Gnptab, Gnptg, Gns, Golga1, Golga2, Golga3, Golga4, Golga5, Golga7, Golga7b, Golgb1, Golim4, Golm1, Golm2, Golph3, Golph3l, Golt1a, Golt1b, Gon4l, Gon7, Gopc, Gorab, Gorasp1,
Gorasp2, Gosr1, Gosr2, Got1, Got1l1, Got2, Gp1ba, Gp1bb, Gp5, Gp6, Gp9, Gpa33, Gpaa1, Gpalpp1, Gpam, Gpank1, Gpat2, Gpat3, Gpat4, Gpatch1, Gpatch11, Gpatch2, Gpatch2l, Gpatch3, Gpatch4,
Gpatch8, Gpbar1, Gpbp1, Gpbp1l1, Gpc1, Gpc2, Gpc4, Gpc5, Gpc6, Gpcpd1, Gpd1, Gpd1l, Gpd2, Gpha2, Gphn, Gphr, Gpi1, Gpkow, Gpld1, Gpm6b, Gpn1, Gpn2, Gpn3, Gpnmb, Gpr101,
Gpr107, Gpr108, Gpr12, Gpr132, Gpr135, Gpr137, Gpr137c, Gpr139, Gpr141, Gpr142, Gpr146, Gpr149, Gpr150, Gpr152, Gpr153, Gpr155, Gpr156, Gpr157, Gpr158, Gpr15lg, Gpr160, Gpr162, Gpr171, Gpr174, Gpr176,
Gpr179, Gpr18, Gpr180, Gpr183, Gpr19, Gpr20, Gpr21, Gpr25, Gpr26, Gpr27, Gpr3, Gpr34, Gpr35, Gpr37, Gpr37l1, Gpr39, Gpr4, Gpr45, Gpr50, Gpr55, Gpr6, Gpr61, Gpr63, Gpr65, Gpr68,
Gpr75, Gpr83, Gpr84, Gpr85, Gpr87, Gpr88, Gprasp1, Gprasp2, Gprasp3, Gprc5a, Gprc5b, Gprc5c, Gprc5d, Gprc6a, Gprin2, Gprin3, Gps1, Gps2, Gpsm1, Gpsm2, Gpsm3, Gpt, Gpt2, Gpx1, Gpx2,
Gpx3, Gpx4, Gpx7, Gpx8, Gramd1a, Gramd1b, Gramd1c, Gramd2a, Gramd2b, Gramd4, Grap, Grap2, Grb10, Grb14, Grb2, Grb7, Grcc10, Greb1, Greb1l, Grem1, Grem2, Grep1, Grhl1, Grhl2, Grhl3,
Grhpr, Gria1, Gria2, Gria3, Grid1, Grid2, Grid2ip, Grifin, Grik1, Grik2, Grik4, Grik5, Grin1, Grin2b, Grin2c, Grin2d, Grin3a, Grin3b, Grina, Grip1, Grip2, Gripap1, Grk1, Grk2, Grk3,
Grk4, Grk5, Grk6, Grm1, Grm2, Grm3, Grm4, Grm5, Grm6, Grm7, Grm8, Grn, Grp, Grpel1, Grpel2, Grsf1, Grtp1, Grwd1, Gsap, Gsdma3, Gsdmc, Gsdmc4, Gsdmd, Gsdme, Gse1,
Gsg1, Gsg1l, Gsk3a, Gsk3b, Gskip, Gsn, Gspt1, Gspt2, Gsr, Gss, Gsta1, Gsta2, Gsta3, Gsta4, Gsta5, Gstcd, Gstk1, Gstm1, Gstm2, Gstm3, Gstm4, Gstm5, Gstm6, Gstm7, Gsto1,
Gsto2, Gstp1, Gstp2, Gstp3, Gstt1, Gstt2, Gstt3, Gstt4, Gstz1, Gsx1, Gsx2, Gtf2a1, Gtf2a1l, Gtf2a2, Gtf2b, Gtf2e1, Gtf2e2, Gtf2f1, Gtf2f2, Gtf2h1, Gtf2h2, Gtf2h3, Gtf2h4, Gtf2h5, Gtf2i,
Gtf2ird1, Gtf2ird2, Gtf3a, Gtf3c1, Gtf3c2, Gtf3c3, Gtf3c4, Gtf3c5, Gtf3c6, Gtpbp1, Gtpbp10, Gtpbp2, Gtpbp3, Gtpbp4, Gtpbp6, Gtpbp8, Gtse1, Gtsf1, Gtsf1l, Guca2a, Guca2b, Gucd1, Gucy1a1, Gucy1a2, Gucy1b1,
Gucy2c, Gucy2d, Gucy2f, Gucy2g, Guf1, Guk1, Gulo, Gulp1, Gusb, Gvin1, Gxylt1, Gxylt2, Gyg1, Gypa, Gypc, Gys1, Gys2, Gzf1, Gzmb, Gzme, Gzmf, Gzmg, Gzmk, Gzmm, H13,
H1f0, H1f1, H1f10, H1f2, H1f3, H1f4, H1f5, H1f7, H1f8, H1f9, H2-Aa, H2-Ab1, H2-D1, H2-DMa, H2-DMb1, H2-DMb2, H2-Eb1, H2-Eb2, H2-K1, H2-M1, H2-M10.1, H2-M10.2, H2-M10.3, H2-M10.5, H2-M3,
H2-M5, H2-M9, H2-Oa, H2-Ob, H2-Q1, H2-Q10, H2-Q2, H2-Q4, H2-Q6, H2-Q7, H2-T10, H2-T13, H2-T22, H2-T23, H2-T24, H2-T3, H2-T5, H2ab1, H2ac1, H2ac10, H2ac11, H2ac12, H2ac13, H2ac15, H2ac18,
H2ac20, H2ac21, H2ac22, H2ac23, H2ac25, H2ac4, H2ac6, H2ac7, H2ac8, H2aj, H2ap, H2ax, H2az1, H2az2, H2bc1, H2bc12, H2bc14, H2bc18, H2bc21, H2bc22, H2bc27, H2bc3, H2bc4, H2bc7, H2bc9,
H3-3a, H3c1, H3c2, H4c1, H60b, H60c, H6pd, Haao, Habp2, Habp4, Hacd1, Hacd2, Hacd3, Hacd4, Hace1, Hacl1, Hacl2, Hadh, Hadha, Hadhb, Hagh, Haghl, Hal, Hamp, Hamp2,
Hand1, Hand2, Hao1, Hao2, Hap1, Hapln1, Hapln2, Hapln3, Hapln4, Harbi1, Hars1, Hars2, Has1, Haspin, Hat1, Haus1, Haus2, Haus3, Haus4, Haus5, Haus6, Haus7, Haus8, Havcr1, Havcr2,
Hax1, Hba-x, Hbb-bh1, Hbb-bs, Hbegf, Hbp1, Hbs1l, Hc, Hcar1, Hcar2, Hccs, Hcfc1, Hcfc1r1, Hcfc2, Hck, Hcls1, Hcn2, Hcn3, Hcrt, Hcrtr1, Hcrtr2, Hcst, Hdac1, Hdac10, Hdac11,
Hdac4, Hdac5, Hdac6, Hdac7, Hdac8, Hdac9, Hdc, Hddc2, Hddc3, Hdgf, Hdgfl2, Hdgfl3, Hdhd2, Hdhd3, Hdhd5, Hdlbp, Heatr1, Heatr3, Heatr5a, Heatr5b, Heatr6, Heatr9, Hebp1, Hebp2, Heca,
Hectd1, Hectd2, Hectd3, Hectd4, Hecw1, Hecw2, Heg1, Helb, Hells, Helq, Helt, Helz, Helz2, Hemgn, Hemk1, Hemk2, Henmt1, Hepacam, Hepacam2, Heph, Hephl1, Herc1, Herc2, Herc3, Herc4,
Herc6, Herpud1, Herpud2, Hes1, Hes2, Hes3, Hes5, Hes6, Hes7, Hexa, Hexb, Hexd, Hexim1, Hexim2, Hey2, Heyl, Hfe, Hfm1, Hgd, Hgf, Hgfac, Hgh1, Hgs, Hgsnat, Hhat,
Hhatl, Hhex, Hhipl1, Hhipl2, Hibadh, Hibch, Hic1, Hic2, Hid1, Hif1a, Hif1an, Hif3a, Higd1a, Higd1b, Higd1c, Higd2a, Hikeshi, Hilpda, Hinfp, Hint1, Hint2, Hint3, Hip1, Hip1r, Hipk1,
Hipk2, Hipk3, Hipk4, Hira, Hirip3, Hist1h2ap, Hivep1, Hivep2, Hivep3, Hjurp, Hjv, Hk1, Hk2, Hk3, Hkdc1, Hlcs, Hlf, Hltf, Hlx, Hmbox1, Hmbs, Hmces, Hmcn1, Hmcn2, Hmg20a,
Hmg20b, Hmga1, Hmga2, Hmgb1, Hmgb2, Hmgb3, Hmgcl, Hmgcll1, Hmgcr, Hmgcs1, Hmgcs2, Hmgn1, Hmgn2, Hmgn3, Hmgn5, Hmgxb3, Hmgxb4, Hmmr, Hmox1, Hmox2, Hmx1, Hmx2, Hmx3, Hnf1a, Hnf1b,
Hnf4a, Hnmt, Hnrnpa0, Hnrnpa1, Hnrnpa2b1, Hnrnpa3, Hnrnpab, Hnrnpc, Hnrnpd, Hnrnpdl, Hnrnpf, Hnrnph1, Hnrnph2, Hnrnph3, Hnrnpk, Hnrnpl, Hnrnpll, Hnrnpm, Hnrnpr, Hnrnpu, Hnrnpul1, Hnrnpul2, Hoatz, Hoga1, Homer1,
Homer2, Homer3, Homez, Hook1, Hook2, Hook3, Hopx, Hormad1, Hormad2, Hoxa1, Hoxa10, Hoxa11, Hoxa3, Hoxa4, Hoxa5, Hoxa7, Hoxa9, Hoxb1, Hoxb13, Hoxb2, Hoxb3, Hoxb4, Hoxb5, Hoxb6, Hoxb7,
Hoxb9, Hoxc10, Hoxc11, Hoxc13, Hoxc4, Hoxc5, Hoxc6, Hoxc8, Hoxc9, Hoxd1, Hoxd10, Hoxd13, Hoxd3, Hoxd4, Hoxd8, Hoxd9, Hp, Hp1bp3, Hpca, Hpcal1, Hpcal4, Hpd, Hpdl, Hpf1, Hpgd,
Hpgds, Hpn, Hprt1, Hps1, Hps3, Hps4, Hps5, Hps6, Hpse, Hpx, Hr, Hras, Hrc, Hrct1, Hrg, Hrh1, Hrh2, Hrh3, Hrh4, Hrk, Hrnr, Hrob, Hs1bp3, Hs2st1, Hs3st1,
Hs3st2, Hs3st3a1, Hs3st3b1, Hs3st4, Hs3st5, Hs3st6, Hs6st1, Hs6st2, Hs6st3, Hsbp1, Hsbp1l1, Hscb, Hsd11b1, Hsd11b2, Hsd17b10, Hsd17b11, Hsd17b12, Hsd17b13, Hsd17b14, Hsd17b2, Hsd17b3, Hsd17b4, Hsd17b7, Hsd17b8, Hsd3b1,
Hsd3b2, Hsd3b3, Hsd3b5, Hsd3b6, Hsd3b7, Hsdl1, Hsdl2, Hsf1, Hsf2, Hsf2bp, Hsf3, Hsf4, Hsh2d, Hsp90aa1, Hsp90ab1, Hsp90b1, Hspa12b, Hspa13, Hspa14, Hspa1a, Hspa1b, Hspa1l, Hspa2, Hspa4, Hspa4l,
Hspa5, Hspa8, Hspa9, Hspb1, Hspb2, Hspb3, Hspb6, Hspb7, Hspb8, Hspb9, Hspbap1, Hspbp1, Hspd1, Hspe1, Hspg2, Hsph1, Htatip2, Htatsf1, Htr1a, Htr1b, Htr1d, Htr1f, Htr2a, Htr2b, Htr2c,
Htr3a, Htr4, Htr5a, Htr5b, Htr7, Htra1, Htra2, Htra3, Htra4, Hunk, Hus1, Hus1b, Huwe1, Hvcn1, Hyal1, Hyal2, Hyal3, Hyal4, Hyal5, Hycc1, Hycc2, Hydin, Hyi, Hykk, Hyls1,
Hyou1, Hypk, I0C0044D17Rik, Iah1, Iapp, Iars1, Iba57, Ibsp, Ibtk, Ica1, Ica1l, Icam1, Icam2, Icam4, Icam5, Ice1, Ice2, Icmt, Icos, Icosl, Id1, Id2, Id3, Id4, Ide,
Idh1, Idh2, Idh3a, Idh3b, Idh3g, Idi1, Idnk, Ido1, Ido2, Ids, Idua, Ier2, Ier3, Ier3ip1, Ier5, Ier5l, Iffo1, Iffo2, Ifi202b, Ifi203, Ifi204, Ifi205, Ifi206, Ifi207, Ifi208
